Entorhinal area, medial part, ventral zone
Mus musculus, Enrichr library Allen Brain Atlas

Set type: genes expressed above or below the brain average in a brain structure
Resource: http://www.brain-map.org/

Up-regulated or higher (301):
Serp2, Smyd3, Armc7, Rev3l, Tmlhe, E2f4, Ptpdc1, Xpo7, Slc16a14, Myh11, Tle3, Lim2, Grhl1, Atg10, Pgm2, Ribc2, Rxrg, Spatc1, Kcnv2, Armc10, Lgals3, Rspo2, Cpa3, Dok2, Thap2,
Ppm1g, Pkig, Nkain2, Btn1a1, Unc5d, Moxd1, Rbm6, Pkia, Stat3, Cpb1, Nucb2, Arhgap17, Gpx6, Pdk1, Ndufaf3, Cmtm4, Plxnc1, Xkr8, Fcho2, Foxg1, Gtf2a2, Noazfp, Fem1a, Twsg1, Ubiad1,
Mrps31, Cdh7, Eya1, Rad54l, Lhfpl1, Cimap1d, Hsd3b7, Crnkl1, Ptger4, Adcy6, Cpne2, Barx2, Fance, E2f2, Crtc2, Cox16, Bcat2, Atp4a, Cenpn, Six1, Uncx, Pbx2, ZNF627, Tgfb3, Barhl1,
Ugp2, Dok5, Xbp1, Cyp8b1, Zcchc3, Cxcr5, Pax9, Sh3bp4, Ncoa2, Kctd4, Zfp593, Prg3, Smad5, Fgf4, Axl, Lrrc42, Trmt5, Slc44a3, Rrp7a, Rnf121, Ube4a, Osbpl6, Pcsk9, Rcc1l, Entpd5,
Spryd4, Gins3, Ccnb3, Vil1, Slc25a35, Eml6, Erf, Zxdc, Rnf10, Dram1, Abhd11, C3ar1, Il24, C6ORF141, Ralgps2, Trim25, COMMD3-BMI1, Hsd17b10, Yipf5, Rps6ka5, Mtfp1, Aldh18a1, Plscr4, Or51b6, L2hgdh,
Foxl1, Adamts16, Vars2, Abca8b, Eif2b2, F9, Mucl3, Zdhhc6, Elf2, Stn1, Slc30a3, Trim24, Gspt2, Tek, Sstr1, Stk32b, Ckap2, Saa1, Efna1, Shmt1, Abhd16a, ZNF226, Gpr61, Lypd1, Eps8l3,
Klf5, Osbpl11, Agbl4, Fam178b, Trpc4, Xrcc6, Ubxn2b, Nnmt, FAM90A1, Plcz1, Tex13a, Dmwd, Crls1, Thap1, Kng1, Arhgef16, Ssr3, Lhx2, PIH1D3, Cd53, Cfi, Col23a1, Tnfaip8l3, Mdfic, Nlrp5,
Agtr1a, Nle1, Hand1, Os9, Grxcr2, Ptx3, Cdrt4, Smpd4, Tmem39b, C19ORF45, Mvp, Timm17b, Mep1a, Kif15, Gcc2, Fgl1, Xrn1, Thra, Tmem40, Cdc73, Crem, Rrp15, Ptpn1, Gmip, Unc119,
Slc26a2, Dnajb12, Dnd1, C10ORF76, Filip1, Ints7, Tgm5, Pak3, Pde9a, Zfp37, Ncor1, Slc27a5, Usp10, Heyl, Hinfp, Wdsub1, Ppox, Yju2, Gprc5a, Rgs18, Cd2bp2, Abtb1, Pou2af3, Pus10, Hpcal1,
Fam181b, Tmc6, Ppm1j, Fibcd1, Foxb1, Cldn19, Dmbt1, Slc38a7, Parp14, Cenatac, Inmt, Pfkfb4, Sp110, Chchd6, Ptrh2, Cnga2, Efna3, Rdh12, Cdh4, Zc3h8, Myo1h, Cxcl13, Yap1, Socs6, Dyrk2,
Junb, Tnfsf4, Smoc1, Cxcr2, Ahsg, Lrat, Mapk3, Nuf2, Nfu1, Per2, Kcnc4, Oas3, Pth2r, Pitx3, Trh, Wdr13, Zp2, Acvr2a, Prkcz, Adcy8, Tdrd6, Slc25a22, N4bp2l1, Arid5a, Ypel1,
Kctd6, P3h1, Gtf2e1, Haus8, Zfp346, Ror1, Terf1, Chek1, Rad9b, Ppm1d, Adam33, Dcbld2, Epha3, Lman2l, Nlrp6, Dio3, Pard6b, Dpy19l3, Fndc7, Gjb2, HIST1H2BI, Dcn, Fbxl6, Xdh, Ccdc28b,
Adamts12

Down-regulated or lower (300):
Abat, Acbd3, Ccr10, Actr1a, Actr5, Adamtsl3, Adgrg6, Afp, Alms1, Ankle1, Ankmy1, Ankrd24, Antkmt, Anxa5, Arfgef2, Arhgap30, Arhgef10l, Arhgef40, Arl2bp, Arl3, Arrdc5, Asb1, Aspa, Atad5, Atp1b3,
Atp8b1, Banf1, Bcl2l1, Bcl6b, Begain, Bmf, Bpifc, C10ORF2, C14ORF166, C14ORF80, C1galt1c1, C1ORF50, C20ORF196, C2ORF44, C8g, C9ORF135, C9ORF69, C9orf72, Ca14, Ca2, Ccdc116, Ccdc120, Cd248, Cdr2l, Chd9,
Chek2, Chic2, Chrne, CLCA4, Cldn11, Cldn12, Cldn14, Cldn22, Clec14a, Clic4, Cmc1, Cmpk2, Cntn6, Col11a2, Col12a1, Copa, Cpeb2, Cpsf2, Creld1, Cryab, Csf1, CSHL1, Csrp1, Ctns, Daam1,
Dact1, Dbndd2, Ddx19b, Cr2, Dnajb8, Dscc1, Dync1h1, Efhc2, Endog, Enpep, Enpp4, Enpp5, Ergic2, Esam, F11, Fabp1, Fads6, Fbxw10, Fkbp4, Fmnl3, Fut4, Galnt13, Gemin6, Glb1l, Gna12,
Gp2, Gpank1, Gpha2, Gpr179, Gpr37l1, Gpr50, Gpr82, Gpx4, Gramd2b, Gstm1, Gstp1, Gtf3a, H3c8, H4c16, Hcn2, Hcn3, Hjurp, Hnrnpr, Hydin, Ifngr1, Immt, Inpp5a, Insl6, Isl1, Isyna1,
Kcnj10, Kcnmb2, KIAA1407, Kif13a, Klf7, Klhl29, Klhl9, Klk6, Krt18, Krtdap, Lgi3, Lipa, Lpar1, Lrp1b, Lrrc10b, Lrrtm2, Lsamp, Lyzl6, Macroh2a2, MAGEA11, Map2k6, Map4k2, Marveld3, Mb, Mbnl1,
Mcam, Mefv, Mettl27, Mid2, Minpp1, Mmp27, Mobp, Mog, Morn2, Mpzl1, Mrm3, Mrpl1, Mrps15, Msi1, Mag, Myl9, Myo1a, Naa30, Nanos1, Naxd, Nccrp1, Ndufa12, Neurl2, Nfasc, Nfatc3,
Nhlrc2, Nipal4, Nlrc3, Npc1, Nt5e, Ogg1, Omp, Opalin, Or52h1, Otoa, Pappa, Parp12, Parvb, Pax4, Pbld1, Pcdhb11, Pcdhb2, Pde3a, Pdhb, Phb2, Phlpp1, Phospho1, Pip5kl1, Pkhd1l1, Plaat5,
Plcb4, Plin3, Plin4, Plod1, Plp1, Plxnb3, Pnn, Pnpla6, Ppm1n, Ppp1r14a, Prdx1, Mbp, Prom1, Prr9, Psat1, Pstpip2, Ptgds, Ptgfr, Ptgfrn, Ptk6, Pxk, Pym1, Rab11a, Rab44, Rad50,
Rasa4, Rasal3, Rasgrp2, Rbms1, Rbpjl, Reg3a, Ripply2, Rnmt, Rpl24, Rpp30, Rps6kb2, Rrp1b, Rspo1, Rufy2, Samd10, Scaper, Scn7a, Sec61b, Septin4, Setbp1, Sfxn5, Sigirr, Slc12a2, Slc25a34, Slc25a38,
Slc25a39, Slc27a4, Slc6a19, Slc7a10, Slc8a3, Snx14, Sod1, Sox13, Spdef, Spesp1, Spn, Stag2, STRA13, Stx18, Sv2a, Tagln3, TAS2R4, Tbc1d15, Tchp, Thnsl1, Timm23, Tinf2, Tmc7, Tmem169, Tmem87b,
Tnfrsf13c, Tom1l2, TRIM6-TRIM34, Trip4, Tspan17, Tspan2, Ttyh2, Ube2z, Ubxn2a, Ugt8a, Unc5cl, Usp39, Usp42, Usp6nl, Vasp, Vat1, Vcl, Vim, Vsig2, Vwf, Zfp689, ZNF726, ZNF91, Zp3, Zswim2
